Organism: Homo sapiens
Source: Enrichr library DisGeNET
Set type: genes associated with a disease
Resource: https://www.disgenet.org

Genes (10):
- ARX (aristaless related homeobox)
- CEP55 (centrosomal protein 55)
- FLVCR2 (FLVCR choline and putative heme transporter 2)
- NDE1 (nudE neurodevelopment protein 1)
- PHGDH (phosphoglycerate dehydrogenase)
- TBX15 (T-box transcription factor 15)
- TUBA1A (tubulin alpha 1a)
- TUBB2B (tubulin beta 2B class IIb)
- WDR81 (WD repeat domain 81)
- ZIC1 (Zic family zinc finger 1)

Gene set: Hydranencephaly
